Organism: Homo sapiens
Source: Enrichr library Virus-Host PPI P-HIPSTer 2020
Set type: human proteins that interact, or are predicted to interact, with a virus or viral protein
Resource: http://phipster.org/

Genes (24):
SUMO2, EGFR, LILRB1, YWHAE, NPM1, YWHAG, CSNK2A1, YWHAZ, YWHAB, VCP, MSN, YWHAQ, YWHAH, STAT1, PFAS, SFN, APP, BRCA1, ATM, SRC, RAD23B, GRB2, STAT3, ELAVL1

Gene set: Horsepox virus HSPV017
